Organism: Homo sapiens
Source: TISSUES (Jensen lab), knowledge channel; confidence from 1 to 5
Aspect: BrendaTissueOBO

Genes annotated directly: confidence 4, UniProtKB-RC (8):
- TCF4 (transcription factor 4)
- PLCG1 (phospholipase C gamma 1)
- TRAIP (TRAF interacting protein)
- TRIM21 (tripartite motif containing 21)
- TNFSF11 (TNF superfamily member 11)
- CD99L2 (CD99 molecule like 2)
- GRB2 (growth factor receptor bound protein 2)
- EXOSC10 (exosome component 10)

Term: thymocyte
Lymphocyte within the thymus; term usually applied to an immature lymphocyte.
Identifier: BTO:0001372
Parent terms: is a pre-T-lymphocyte; part of thymus
